GO term: 1-phosphatidylinositol-4-phosphate 3-kinase activity
Species: Caenorhabditis elegans
Database: Gene Ontology annotations
Description: Catalysis of the reaction: a 1-phosphatidyl-1D-myo-inositol 4-phosphate + ATP = a 1-phosphatidyl-1D-myo-inositol 3,4-bisphosphate + ADP + H+.
Identifier: GO:0035005
Synonyms: phosphatidylinositol-4-phosphate 3-kinase activity
Parent terms: is a phosphatidylinositol kinase activity
Aspect: molecular function
Evidence codes: IBA biological aspect of ancestor

Genes annotated directly (2):
- age-1 (Phosphatidylinositol 3-kinase age-1): enables, IBA
- piki-1 (Phosphatidylinositol 3-kinase piki-1): enables, IBA
